Organism: Homo sapiens
Source: ChEA3 tissue library, innate immunity
Content: genes co-expressed with the factor in samples of this tissue

Co-expressed genes (300):
CYBA, DPP7, CENPB, AP2S1, HOMER3, CISD3, MCRIP2, TMUB1, MAP2K2, AURKAIP1, EVA1B, STUB1, MZT2B, GADD45GIP1, ARL6IP4, B3GAT3, NENF, PPP4C, SNF8, CTU1, VPS18, SLC66A2, TFPT, CTD-2192J16.22, BRMS1,
ZFPM1, BAX, FAM50A, MRPL41, CFAP410, TMEM203, EDF1, TUSC2, RBM42, ZNF205, CCDC61, EMC10, TPGS1, HRAS, ARFGAP1, ZNF579, RFNG, CLTB, TMEM265, PTDSS2, ENKD1, RENBP, TMEM259, ASPSCR1, ABHD17A,
POLR2L, SIRT6, CPTP, FAAP20, LGALS1, FO538757.1, WASH6P, GFER, DUSP23, WASH3P, SERF2, SLC66A1, PPAN, CDC34, BRI3, SLC2A8, NELFB, NDUFA11, CCDC124, LAGE3, ZNF428, BCL7C, MRPL28, CD2BP2, JOSD2,
GNB2, IFI27L2, ZGLP1, PRADC1, FBXL15, CLTA, DUS1L, DNLZ, LMAN2, XAB2, MPDU1, CCNQ, MRPL23, SGTA, ANKDD1A, GPAA1, SLX9, RABL6, SSNA1, PWWP2B, NDUFB11, RP13-512J5.1, UBXN11, SDHAF2, CHMP6,
GSTO1, RPUSD1, NDUFA13, VAMP8, NUDT14, CD151, FASTK, VKORC1, WASHC1, PARVB, B4GALT7, RALY, RHBDD3, C1QA, TRAPPC1, PPP1R12C, GS1-393G12.13, GPX1, MRPL20, SERPINB6, URM1, S100A6, UBA52, EMP3, CEMP1,
TMEM79, MRPL54, C8orf58, TMEM250, GNPTG, ANAPC2, RFXANK, E4F1, C11orf68, ATOX1, UBE2M, SPNS1, KIAA2013, S100A4, PIGQ, NPC2, CAPNS1, AMDHD2, ZFYVE19, SART1, RNASEK-C17orf49, LAMTOR4, CHCHD10, COX6B1, RP11-178C3.1,
RNPEPL1, TRMU, FUOM, BBLN, ARHGAP4, MSRB2, RP9P, IER5L, SHARPIN, TIMM13, AP5Z1, LYPLA2, ELOB, FKBP8, ZNF524, PGP, UBE2J2, PDXK, MMP24OS, TCF25, COPRS, EML3, DGAT1, SCAF1, ZNF787,
EGLN2, CTDNEP1, AP003419.11, DNASE1L2, MCRIP1, DHRS4L2, SURF1, JTB, SCAND1, MRPL12, PQBP1, ARL2, LAMTOR2, NDUFS6, MYDGF, BLOC1S1, CCDC137, ARPC4, RASA4B, TSSC4, RP11-710M11.1, NSUN5P2, BAD, EFHD2, SPSB2,
DOHH, TFEB, RGS10, CLEC11A, SCX, ABHD12, SSBP4, RP11-435I10.4, CST3, FKBP2, PPP6R2, NME3, HDAC11, DAPK3, PRSS36, NAA10, PMPCA, NICOL1, ATP5F1D, HDAC10, SLC52A2, CLEC3B, CHCHD1, VEGFB, ORAI1,
DDRGK1, TWF2, EXOSC4, AGAP3, ACTR1A, CLN6, PSMC1, POLR2J, JMJD8, RILP, CIAO2B, RHOT2, RRP1, OAZ1, LMF2, ADAT3, COMMD4, NFKBIL1, ADRM1, CFD, DGCR6L, PPP1R37, CMTM3, RPL3P4, LRFN4,
ALYREF, MICOS13, SAT2, STARD10, SERTAD1, TELO2, AGPAT2, TMEM219, NDUFB7, ZFAND2B, ZNF593, GAS2L1, SPI1, CD63, PHPT1, COMTD1, RAB32, FXYD5, GABARAP, ANTKMT, INO80B-WBP1, ZNF768, BGLAP, RP11-81A22.5, LYL1,
SF3B5, CHMP1A, MIER2, OR2AT1P, SLC5A2, NDUFB2, ZNF668, RP11-315D16.2, DRAP1, METRNL, MRPS2, RNF25, MAP3K11, ALDH16A1, FNDC10, EEF1D, RRP7A, ITPA, ZNF580, COMMD5, AC104534.3, RNASE1, RP4-583P15.15, ZNF784, GUK1

Transcription factor: MBD3 (methyl-CpG binding domain protein 3)
